CAMTA1 (calmodulin binding transcription activator 1)
Homo sapiens, ChEA3 tissue library, innate immunity

Content: genes co-expressed with the factor in samples of this tissue

Co-expressed genes (300):
NUDT11, SNAP91, BASP1, RALYL, SULT4A1, IRX2, STMN2, PHF21B, FAM171A1, NTM, NSG2, HSDL1, FEZ1, MAP9, NOVA1, KIAA0408, MTURN, REEP1, ELAVL4, NDRG4, CTNNA2, RGMB, NPAS3, CDK5R1, SOX11,
ADCYAP1, MRFAP1L1, CRMP1, NCAN, EBF3, SCD5, NAP1L2, POU4F1, SCHIP1, NHLH2, TCEAL4, HMGN1, GNAO1, NAPB, APLP1, PPFIA2, TMEM35A, LMTK3, TUBB2B, MAGEF1, NAP1L3, NREP, SYT4, GNG2, CD24,
ZIC1, CHD5, TCAF1, SNAP25, MAGED4B, RUNX1T1, HABP4, MAPK10, NOL4, DIRAS1, TCEAL2, CFDP1, CPE, INA, PKIA, BEX1, GRIA2, MARK1, RBFOX1, BEX3, ZIC2, PURG, KIF21A, FGF11, POU3F3,
CCDC184, EN1, ELAVL2, VANGL2, HTATSF1, YWHAE, NRXN1, GPM6A, CASK, NDN, NMNAT2, MORN4, TMEM14A, DNER, LSM14A, RCOR2, ENO2, ATP1A3, PAK3, MRFAP1, NFIB, DPYSL3, GPM6B, TUB, PFN2,
PDZD4, STMN4, CACHD1, DLG3, SOBP, SEMA6A, RFX4, CLIP3, PAX3, CDH2, ZNF536, NGRN, RBFOX2, FRRS1L, CEBPG, TUSC3, NCAM2, KIF3A, LRRN1, EBF2, KCNQ2, KLC1, CADPS, PTPRD, LRRC7,
NRXN2, TUBB4A, PSD2, STMN3, NLGN4X, KIF26B, DCLK2, TMSB15A, PRR36, GRIA4, RCN2, DDAH1, NALF1, SLC17A6, DIRAS3, BEX2, NYAP1, CBY1, DLG2, CHL1, GPR161, GRIK5, MDGA1, CXADR, ARHGEF25,
CTNND2, DPYSL4, SV2A, TCEAL7, OLFM1, ZNF711, TRAM1L1, KIF5A, SOX1, TCEAL3, PJA1, SERTAD4, SLC35F1, MAP6, CBLN1, PNMA8A, MCF2L, ATCAY, CASTOR3P, ELAVL3, GPRASP1, B3GALNT1, KLHL1, ROBO2, PCDHB14,
MAGI1, SHC3, PDZRN3, SCN3B, ABI2, GALNT8, NUDT10, DZIP1, AUTS2, ADCY5, KIF5C, RP11-382A20.3, NLGN3, GRIN2B, FSTL5, MYT1L, NXPH4, BEX5, NRG3, PPP2R2B, PTN, DPP10, NADK2, SIX2, NFIA,
POU3F2, DPYSL5, SRCIN1, GRIA3, FNBP1L, CETN2, CPLX2, JPH4, PCP4L1, MLLT11, IGDCC4, CNTN1, MAP2, SORBS1, TMEM178B, ARMCX3, SMARCA1, B4GALNT4, TMEM196, PPP1R3C, MAGED4, DCX, SLAIN1, ST6GAL2, CACNG8,
MN1, PCDH10, PAFAH1B1, ST8SIA2, SYT1, GYG2, RAB3A, TUSC1, SCG2, RAB6B, RP3-403A15.5, KIFAP3, RAB3C, PEG3, MEX3A, SYT13, RNF182, EFNB3, KIAA1549L, NEUROD6, IRX1, RUNDC3B, NDFIP1, TRIM9, TMEM132C,
OLFM2, BAIAP3, CALB2, RP11-114H7.1, ARHGAP21, SBK1, LRRIQ1, TFAP2B, NEO1, ADGRB3, ARFGEF3, DCLK1, TUBB3, GRIA1, EPHA7, ID4, MAST1, BRSK2, KLHDC8A, PODXL2, FIBIN, TRPC1, CACNA2D1, PHYHIPL, DAB1,
ANK2, PTPRN2, BNIP3, CACNG4, DBN1, GPRASP2, TRIB2, TAC1, SOX9, RGS8, ZNF423, WNK3, AGAP1, GDPD2, PGAP4, PAM, TMEFF2, ARK2C, CERS1, TCEAL5, SLC25A4, FHL1, TSPAN5, MAPT, LRIG1
